# A704

Organism: Homo sapiens
Source: Harmonizome dataset Sanger Dependency Map Cancer Cell Line Proteomics
Set type: cell line
Association: gene-cell line associations by differential expression of genes across cell lines
Measurement: protein expression by mass spectrometry

cell line derived from Kidney Carcinoma Tumour (Cell Model Passports, SIDM00849)

Higher abundance (99):
- HLA-B (major histocompatibility complex, class I, B)
- VAC14 (VAC14 component of PIKFYVE complex)
- UBE3A (ubiquitin protein ligase E3A)
- PPP1R13L (protein phosphatase 1 regulatory subunit 13 like)
- ABCB6 (ATP binding cassette subfamily B member 6 (LAN blood group))
- EHD2 (EH domain containing 2)
- C11orf16 (chromosome 11 open reading frame 16)
- LDHAL6B (lactate dehydrogenase A like 6B)
- LRRC8D (leucine rich repeat containing 8 VRAC subunit D)
- SELENOF (selenoprotein F)
- PFKP (phosphofructokinase, platelet)
- RPL15P19 (RPL15 pseudogene 19)
- SMG9 (SMG9 nonsense mediated mRNA decay factor)
- SDE2 (spliceosome associated SDE2)
- LOC105373271 (uncharacterized LOC105373271)
- ISG15 (ISG15 ubiquitin like modifier)
- FAM91A1 (family with sequence similarity 91 member A1)
- PDCD2 (programmed cell death 2)
- LRRFIP2 (LRR binding FLII interacting protein 2)
- SYMPK (symplekin scaffold protein)
- CSRP1 (cysteine and glycine rich protein 1)
- ALDOC (aldolase, fructose-bisphosphate C)
- EXOC1 (exocyst complex component 1)
- PIK3C3 (phosphatidylinositol 3-kinase catalytic subunit type 3)
- INTS1 (integrator complex subunit 1)
- QPRT (quinolinate phosphoribosyltransferase)
- MYL6 (myosin light chain 6)
- AKR1B1 (aldo-keto reductase family 1 member B)
- PDLIM7 (PDZ and LIM domain 7)
- GBF1 (golgi brefeldin A resistant guanine nucleotide exchange factor 1)
- DTX4 (deltex E3 ubiquitin ligase 4)
- LPP (LIM domain containing preferred translocation partner in lipoma)
- LOC105371637 (uncharacterized LOC105371637)
- P4HB (prolyl 4-hydroxylase subunit beta)
- PLA2G15 (phospholipase A2 group XV)
- FLNA (filamin A)
- GYS2 (glycogen synthase 2)
- ZC3HC1 (zinc finger C3HC-type containing 1)
- DDX20 (DEAD-box helicase 20)
- NISCH (nischarin)
- MGLL (monoglyceride lipase)
- TOE1 (target of EGR1, exonuclease)
- GNL3L (G protein nucleolar 3 like)
- ESRP1 (epithelial splicing regulatory protein 1)
- VKORC1 (vitamin K epoxide reductase complex subunit 1)
- UBE3C (ubiquitin protein ligase E3C)
- PDXK (pyridoxal kinase)
- MDN1 (midasin AAA ATPase 1)
- NDRG1 (N-myc downstream regulated 1)
- RSL24D1 (ribosomal L24 domain containing 1)
- MYH9 (myosin heavy chain 9)
- CENPF (centromere protein F)
- SCAF1 (SR-related CTD associated factor 1)
- AMPD2 (adenosine monophosphate deaminase 2)
- TXLNG (taxilin gamma)
- D2HGDH (D-2-hydroxyglutarate dehydrogenase)
- NAA35 (N-alpha-acetyltransferase 35, NatC auxiliary subunit)
- CDCA8 (cell division cycle associated 8)
- TBC1D9B (TBC1 domain family member 9B)
- CROCC (ciliary rootlet coiled-coil, rootletin)
- MYH11 (myosin heavy chain 11)
- ERGIC1 (endoplasmic reticulum-golgi intermediate compartment 1)
- HLA-C (major histocompatibility complex, class I, C)
- AHDC1 (AT-hook DNA binding motif containing 1)
- EPDR1 (ependymin related 1)
- CDC42BPB (CDC42 binding protein kinase beta)
- EDIL3 (EGF like and discoidin domains 3)
- PGAM1 (phosphoglycerate mutase 1)
- LDHA (lactate dehydrogenase A)
- PRIM2 (DNA primase subunit 2)
- NOP53 (NOP53 ribosome biogenesis factor)
- IL18R1 (interleukin 18 receptor 1)
- MYDGF (myeloid derived growth factor)
- OAS3 (2'-5'-oligoadenylate synthetase 3)
- ERBB2 (erb-b2 receptor tyrosine kinase 2)
- ENO2 (enolase 2)
- IFIT5 (interferon induced protein with tetratricopeptide repeats 5)
- DNM2 (dynamin 2)
- PFKL (phosphofructokinase, liver type)
- SIRPA (signal regulatory protein alpha)
- GIGYF2 (GRB10 interacting GYF protein 2)
- GLUL (glutamate-ammonia ligase)
- POLR2B (RNA polymerase II subunit B)
- ALDOA (aldolase, fructose-bisphosphate A)
- SH3GL1 (SH3 domain containing GRB2 like 1, endophilin A2)
- TPD52L2 (TPD52 like 2)
- CTSD (cathepsin D)
- MYH14 (myosin heavy chain 14)
- ANKH (ANKH inorganic pyrophosphate transport regulator)
- SLMAP (sarcolemma associated protein)
- ERVK-5 (endogenous retrovirus group K member 5)
- THOC2 (THO complex subunit 2)
- ITM2B (integral membrane protein 2B)
- ACAD11 (acyl-CoA dehydrogenase family member 11)
- CAVIN2 (caveolae associated protein 2)
- BLM (BLM RecQ like helicase)
- NOL3 (nucleolar protein 3)
- GRB7 (growth factor receptor bound protein 7)
- RNASEH2A (ribonuclease H2 subunit A)

Lower abundance (99):
- SUOX (sulfite oxidase)
- MRPS9 (mitochondrial ribosomal protein S9)
- ERH (ERH mRNA splicing and mitosis factor)
- MRPL33 (mitochondrial ribosomal protein L33)
- ENPP1 (ectonucleotide pyrophosphatase/phosphodiesterase 1)
- IK (IK cytokine)
- CHTOP (chromatin target of PRMT1)
- MRPS23 (mitochondrial ribosomal protein S23)
- NDUFB10 (NADH:ubiquinone oxidoreductase subunit B10)
- SNRNP70 (small nuclear ribonucleoprotein U1 subunit 70)
- WDR43 (WD repeat domain 43)
- MRPL18 (mitochondrial ribosomal protein L18)
- UQCR10 (ubiquinol-cytochrome c reductase, complex III subunit X)
- TRIM26 (tripartite motif containing 26)
- SNW1 (SNW domain containing 1)
- C1D (C1D nuclear receptor corepressor)
- HNRNPDL (heterogeneous nuclear ribonucleoprotein D like)
- ZC3H14 (zinc finger CCCH-type containing 14)
- PRPF3 (pre-mRNA processing factor 3)
- SNRNP200 (small nuclear ribonucleoprotein U5 subunit 200)
- WIZ (WIZ zinc finger)
- ARID2 (AT-rich interaction domain 2)
- MRPS27 (mitochondrial ribosomal protein S27)
- PDF (peptide deformylase, mitochondrial)
- PNN (pinin, desmosome associated protein)
- PRPF4 (pre-mRNA splicing tri-snRNP complex factor PRPF4)
- SNRPB2 (small nuclear ribonucleoprotein polypeptide B2)
- DAZAP1 (DAZ associated protein 1)
- AMFR (autocrine motility factor receptor)
- HNRNPM (heterogeneous nuclear ribonucleoprotein M)
- CC2D1B (coiled-coil and C2 domain containing 1B)
- PRPF40A (pre-mRNA processing factor 40A)
- UTP14A (UTP14A small subunit processome component)
- EXOSC1 (exosome component 1)
- SNRPF (small nuclear ribonucleoprotein polypeptide F)
- NUP188 (nucleoporin 188)
- SNRPD2 (small nuclear ribonucleoprotein D2 polypeptide)
- CNPY3 (canopy FGF signaling regulator 3)
- LYAR (Ly1 antibody reactive)
- NUP35 (nucleoporin 35)
- GRSF1 (G-rich RNA sequence binding factor 1)
- PEX11B (peroxisomal biogenesis factor 11 beta)
- ATP1B3 (ATPase Na+/K+ transporting subunit beta 3)
- GLRX5 (glutaredoxin 5)
- SF3B3 (splicing factor 3b subunit 3)
- INTS12 (integrator complex subunit 12)
- CNOT3 (CCR4-NOT transcription complex subunit 3)
- NKRF (NFKB repressing factor)
- DHX9 (DExH-box helicase 9)
- THRAP3 (thyroid hormone receptor associated protein 3)
- SRSF1 (serine and arginine rich splicing factor 1)
- SRSF6 (serine and arginine rich splicing factor 6)
- RBM25 (RNA binding motif protein 25)
- NACC1 (nucleus accumbens associated 1)
- CNOT11 (CCR4-NOT transcription complex subunit 11)
- KIF16B (kinesin family member 16B)
- SFPQ (splicing factor proline and glutamine rich)
- SYNGR2 (synaptogyrin 2)
- NDUFAF3 (NADH:ubiquinone oxidoreductase complex assembly factor 3)
- PLAG1 (PLAG1 zinc finger)
- SF3B1 (splicing factor 3b subunit 1)
- SF3B6 (splicing factor 3b subunit 6)
- U2SURP (U2 snRNP associated SURP domain containing)
- USP39 (ubiquitin specific peptidase 39)
- NUP93 (nucleoporin 93)
- INPP5F (inositol polyphosphate-5-phosphatase F)
- ACIN1 (apoptotic chromatin condensation inducer 1)
- MRPL1 (mitochondrial ribosomal protein L1)
- NDUFA5 (NADH:ubiquinone oxidoreductase subunit A5)
- ESF1 (ESF1 nucleolar pre-rRNA processing protein)
- TRIP4 (thyroid hormone receptor interactor 4)
- BCKDHA (branched chain keto acid dehydrogenase E1 subunit alpha)
- UBXN7 (UBX domain protein 7)
- SRSF3 (serine and arginine rich splicing factor 3)
- SMC3 (structural maintenance of chromosomes 3)
- AURKB (aurora kinase B)
- PABPN1 (poly(A) binding protein nuclear 1)
- FIP1L1 (factor interacting with PAPOLA and CPSF1)
- LETM1 (leucine zipper and EF-hand containing transmembrane protein 1)
- PPM1B (protein phosphatase, Mg2+/Mn2+ dependent 1B)
- MT-ATP8 (mitochondrially encoded ATP synthase 8)
- MRPL39 (mitochondrial ribosomal protein L39)
- COX8A (cytochrome c oxidase subunit 8A)
- GFM1 (G elongation factor mitochondrial 1)
- CPSF3 (cleavage and polyadenylation specific factor 3)
- RRP1B (ribosomal RNA processing 1B)
- CLPX (caseinolytic mitochondrial matrix peptidase chaperone subunit X)
- PNPT1 (polyribonucleotide nucleotidyltransferase 1)
- SMC1A (structural maintenance of chromosomes 1A)
- PSPC1 (paraspeckle component 1)
- TOX4 (TOX high mobility group box family member 4)
- SNRPA1 (small nuclear ribonucleoprotein polypeptide A')
- AIFM1 (apoptosis inducing factor mitochondria associated 1)
- USE1 (unconventional SNARE in the ER 1)
- SNRPD3 (small nuclear ribonucleoprotein D3 polypeptide)
- MRPL50 (mitochondrial ribosomal protein L50)
- HOXD3 (homeobox D3)
- BCLAF1 (BCL2 associated transcription factor 1)
- HINT3 (histidine triad nucleotide binding protein 3)

Link: https://cellmodelpassports.sanger.ac.uk/passports/SIDM00849
